# Tonsil-L2-IFN1+ PDC

Organism: Homo sapiens
Source: Enrichr library Azimuth 2023
Set type: marker genes of a cell type
Resource: https://azimuth.hubmapconsortium.org/

Genes (9):
- FCER1A (Fc epsilon receptor Ia)
- FCER1G (Fc epsilon receptor Ig)
- LINC01226 (long independently transcribed non-coding RNA 1226)
- LINC01724 (long independently transcribed non-coding RNA 1724)
- MYCL (MYCL proto-oncogene, bHLH transcription factor)
- PROC (protein C, inactivator of coagulation factors Va and VIIIa)
- SCN9A (sodium voltage-gated channel alpha subunit 9)
- SLC35F3 (solute carrier family 35 member F3)
- TTC39A (tetratricopeptide repeat domain 39A)
